POR (Homo sapiens): relations recorded in curated interaction databases

POR interacts with ADIPOR2 (BioGRID) [PMID 35993436]; AGPS (BioGRID) [PMID 31536960]; ANLN (BioGRID) [PMID 31586073]; APEX1 (BioGRID) [PMID 28986522]; APOE (BioGRID) [PMID 31536960]; APP (BioGRID) [PMID 31536960]; ARL1 (BioGRID) [PMID 35844135]; ARMCX3 (BioGRID) [PMID 31536960]; ASPH (BioGRID) [PMID 31536960]; ATL3 (BioGRID) [PMID 26344197]; ATP2A1 (BioGRID) [PMID 34079125]; ATP2A2 (BioGRID) [PMID 31536960]; ATP5F1B (BioGRID) [PMID 31536960]; ATP6V1A (BioGRID) [PMID 31536960]; ATP6V1B2 (BioGRID) [PMID 31536960]; ATP6V1E1 (BioGRID) [PMID 31536960]; B3GAT1 (BioGRID) [PMID 34079125]; BCAP31 (BioGRID) [PMID 34079125, 35271311]; BCKDHA (BioGRID) [PMID 31536960]; BCKDHB (BioGRID) [PMID 31536960]; BCL2L13 (BioGRID) [PMID 31536960]; BIRC3 (BioGRID) [PMID 30948266]; BTN2A1 (BioGRID) [PMID 26186194]; CA9 (BioGRID) [PMID 28692057]; CANX (BioGRID) [PMID 31536960, 35271311].
POR interacts with CAV2 (IntAct/BioGRID) [PMID 31980649]; CAVIN1 (BioGRID) [PMID 31536960]; CCDC47 (BioGRID) [PMID 35271311]; CCR1 (BioGRID) [PMID 33961781]; CD44 (BioGRID) [PMID 31536960]; CD63 (BioGRID) [PMID 33961781]; CDC42 (BioGRID) [PMID 31871319]; CFTR (IntAct) [PMID 36012204]; CHMP4C (BioGRID) [PMID 31586073]; CIT (BioGRID) [PMID 31586073]; CKAP4 (BioGRID) [PMID 34079125]; CLASP2 (BioGRID) [PMID 35271311]; CLEC4D (BioGRID) [PMID 34709727]; CLEC4E (BioGRID) [PMID 34709727]; COMT (BioGRID) [PMID 31536960]; CORO1C (BioGRID) [PMID 31536960]; CTBP1 (IntAct) [PMID 31041561]; CTDNEP1 (IntAct/BioGRID) [PMID 27880917]; CUL3 (BioGRID) [PMID 35563538]; CYB5A (HPRD) [PMID 9398194]; CYB5R3 (BioGRID) [PMID 31536960]; CYC1 (BioGRID) [PMID 31536960]; CYCS (IntAct/DIP) [PMID 18230729]; CYP17A1 (HPRD) [PMID 9888582]; CYP1A2 (BioGRID/HPRD) [PMID 9398194, 15680923].
POR interacts with CYP2A6 (BioGRID) [PMID 15680923]; CYP2C19 (BioGRID/HPRD) [PMID 9398194, 15680923]; CYP2C9 (BioGRID/HPRD) [PMID 9398194, 19448135, 34079125]; CYP2D6 (BioGRID) [PMID 15680923]; CYP2E1 (BioGRID/HPRD) [PMID 9398194, 15680923, 15980100]; CYP3A4 (BioGRID) [PMID 15680923]; DAD1 (BioGRID) [PMID 35271311]; DARS2 (BioGRID) [PMID 26344197]; DDOST (BioGRID) [PMID 35271311]; DERL1 (IntAct/BioGRID) [PMID 22119785, 34079125]; DERL2 (IntAct/BioGRID) [PMID 22119785]; DHFR2 (BioGRID) [PMID 34079125]; DNAJC25 (BioGRID) [PMID 33957083]; ECT2 (BioGRID) [PMID 31586073]; EEF2 (BioGRID) [PMID 31536960]; ELOVL5 (BioGRID) [PMID 34079125]; EMC1 (BioGRID) [PMID 27342126]; EMC2 (BioGRID) [PMID 27342126, 31536960]; EMC4 (BioGRID) [PMID 27342126, 31536960, 35271311]; EMC8 (BioGRID) [PMID 31536960]; EMD (BioGRID) [PMID 34079125]; EVC2 (IntAct/BioGRID) [PMID 26638075]; EWSR1 (BioGRID) [PMID 26344197]; FAM20C (BioGRID) [PMID 32149426]; FAM241A (BioGRID) [PMID 35271311].
POR interacts with FANCC (BioGRID) [PMID 9787138]; FGF12 (BioGRID) [PMID 33961781]; FKBP8 (BioGRID) [PMID 35271311]; GJD3 (BioGRID) [PMID 34079125]; GOT2 (IntAct) [PMID 15581622]; HK1 (BioGRID) [PMID 31536960]; HMOX1 (HPRD) [PMID 12626517]; HMOX2 (BioGRID) [PMID 31536960]; HRAS (IntAct) [PMID 30194290]; HSD17B11 (BioGRID) [PMID 34079125]; HSD3B7 (BioGRID) [PMID 34079125]; INSIG1 (BioGRID) [PMID 21081644]; ISG15 (BioGRID) [PMID 33024031]; ITGB5 (BioGRID) [PMID 31536960]; KCNK3 (IntAct) [PMID 36012204]; KIF14 (BioGRID) [PMID 31586073]; KIF23 (BioGRID) [PMID 31586073]; KRAS (IntAct/BioGRID) [PMID 30194290]; KRTCAP2 (BioGRID) [PMID 35271311]; LACTB (BioGRID) [PMID 31536960]; LAMTOR2 (BioGRID) [PMID 31536960]; LINC01554 (BioGRID) [PMID 30809309]; LMAN1 (BioGRID) [PMID 34079125]; LMBR1L (BioGRID) [PMID 31073040]; LNPK (BioGRID) [PMID 34079125].
POR interacts with LONP1 (BioGRID) [PMID 31536960]; LRPPRC (BioGRID) [PMID 31536960]; LRRC59 (BioGRID) [PMID 31536960, 34079125]; MAPT (IntAct) [PMID 35063084]; MATN1 (BioGRID) [PMID 33961781]; MOB3C (BioGRID) [PMID 37536630]; MT-CO2 (BioGRID) [PMID 31536960]; NDUFA8 (BioGRID) [PMID 31536960]; NDUFA9 (BioGRID) [PMID 31536960]; NDUFB8 (BioGRID) [PMID 31536960]; NDUFB9 (BioGRID) [PMID 26344197]; NDUFS1 (BioGRID) [PMID 31536960]; NDUFS3 (BioGRID) [PMID 31536960]; NDUFS7 (BioGRID) [PMID 31536960]; NDUFS8 (BioGRID) [PMID 31536960]; NDUFV1 (BioGRID) [PMID 26344197, 31536960]; NDUFV2 (BioGRID) [PMID 31536960]; NNT (BioGRID) [PMID 31536960]; NPC1 (BioGRID) [PMID 33144569]; NR3C1 (BioGRID) [PMID 35124280]; NRAS (IntAct/BioGRID) [PMID 30194290]; NRP1 (BioGRID) [PMID 34709727]; NTNG1 (BioGRID) [PMID 33961781]; NTRK1 (BioGRID) [PMID 25921289]; OST4 (BioGRID) [PMID 35271311].
POR interacts with OTULINL (BioGRID) [PMID 31056421]; P4HA1 (BioGRID) [PMID 31536960]; PDHA1 (BioGRID) [PMID 31536960]; PDHB (BioGRID) [PMID 31536960]; PEBP1 (IntAct/BioGRID) [PMID 31980649]; PGRMC1 (IntAct/BioGRID) [PMID 21081644, 35271311]; PGRMC2 (BioGRID) [PMID 35271311]; PHB1 (BioGRID) [PMID 31536960]; PHB2 (BioGRID) [PMID 31536960]; PIGH (BioGRID) [PMID 33961781]; PINK1 (BioGRID) [PMID 33961781]; PLOD1 (BioGRID) [PMID 26344197]; PLOD3 (BioGRID) [PMID 26344197]; PON2 (BioGRID) [PMID 31536960]; PRC1 (BioGRID) [PMID 31586073]; PRKN (BioGRID) [PMID 35509820]; PRNP (BioGRID) [PMID 36543142]; PTGES2 (BioGRID) [PMID 31536960]; PTPN1 (BioGRID) [PMID 32877691]; PXMP2 (BioGRID) [PMID 34079125]; RAB3B (BioGRID) [PMID 34079125]; RAB4A (BioGRID) [PMID 34079125]; RAB5A (BioGRID) [PMID 34079125]; RAB7A (BioGRID) [PMID 34432599]; RAB9A (BioGRID) [PMID 34079125].
POR interacts with RABEPK (IntAct/BioGRID) [PMID 21900206]; RAC1 (BioGRID) [PMID 31871319]; RAC2 (BioGRID) [PMID 31871319]; RAC3 (BioGRID) [PMID 31871319]; RARS1 (IntAct/BioGRID) [PMID 28514442, 33961781]; RCN2 (BioGRID) [PMID 31536960]; REEP5 (BioGRID) [PMID 34079125]; RHBDD1 (BioGRID) [PMID 31177093]; RHOA (BioGRID) [PMID 31871319]; RHOC (BioGRID) [PMID 31871319]; RHOD (BioGRID) [PMID 31871319]; RHOF (BioGRID) [PMID 31871319]; RHOG (BioGRID) [PMID 31871319]; RHOH (BioGRID) [PMID 31871319]; RIGI (BioGRID) [PMID 32513696]; RMC1 (IntAct/BioGRID) [PMID 33144569]; RND2 (BioGRID) [PMID 31871319]; RNF4 (BioGRID) [PMID 29180619]; RPN1 (BioGRID) [PMID 34079125, 35271311]; RPN2 (BioGRID) [PMID 34079125, 35271311]; RTN4 (BioGRID) [PMID 35271311]; SEC61B (BioGRID) [PMID 32788342, 34079125, 35271311]; SEC62 (BioGRID) [PMID 34079125]; SLC25A13 (BioGRID) [PMID 31536960]; SNX8 (IntAct/BioGRID) [PMID 28514442, 33961781].
POR interacts with SQOR (BioGRID) [PMID 31536960]; SRPRA (BioGRID) [PMID 35271311]; SRPRB (BioGRID) [PMID 26186194]; SSR1 (BioGRID) [PMID 34079125]; SSUH2 (BioGRID) [PMID 33961781]; ST7 (BioGRID) [PMID 29395067]; STAT1 (BioGRID) [PMID 21988832]; STIM1 (BioGRID) [PMID 34079125]; STT3B (BioGRID) [PMID 35271311]; STX4 (BioGRID) [PMID 34079125]; SYVN1 (IntAct/BioGRID) [PMID 22119785]; TCTN2 (IntAct/BioGRID) [PMID 26638075]; TCTN3 (IntAct/BioGRID) [PMID 26638075]; TFRC (BioGRID) [PMID 31536960]; TMED10 (BioGRID) [PMID 35271311]; TMEM216 (IntAct/BioGRID) [PMID 26638075]; TMPO (BioGRID) [PMID 34079125]; TMPRSS11B (BioGRID) [PMID 34709727]; TMPRSS4 (BioGRID) [PMID 34709727]; TMT1A (BioGRID) [PMID 34079125]; TOMM40 (BioGRID) [PMID 31536960]; TPP1 (BioGRID) [PMID 31536960]; TRIM67 (BioGRID) [PMID 36215168]; TUFM (BioGRID) [PMID 31536960]; UBQLN2 (BioGRID) [PMID 30442662].
POR interacts with UBXN6 (IntAct/BioGRID) [PMID 26186194, 26389662, 28514442, 33961781]; UQCRC1 (BioGRID) [PMID 31536960]; UQCRC2 (BioGRID) [PMID 31536960]; UQCRH (BioGRID) [PMID 31536960]; VAPA (BioGRID) [PMID 26344197, 35271311]; VCP (BioGRID) [PMID 31536960, 35562734]; VDAC3 (BioGRID) [PMID 31536960]; VIRMA (BioGRID) [PMID 29507755]; XPO1 (BioGRID) [PMID 26344197]; XRCC6 (IntAct/HPRD) [PMID 16169070]; ZDHHC5 (IntAct) [PMID 31402609]; ZNF598 (BioGRID) [PMID 28685749]; ZRANB1 (BioGRID) [PMID 35944360].